Organism: Mus musculus
Source: Gene Ontology annotations
Aspect: biological process
Evidence codes: IDA direct assay; IEA electronic annotation; ISO sequence orthology; ISS sequence or structural similarity

Genes annotated directly (3):
- Dpyd (dihydropyrimidine dehydrogenase): involved in, IEA
- Nt5c (5',3'-nucleotidase, cytosolic): involved in, IDA PMID:10681516
- Nt5m (5',3'-nucleotidase, mitochondrial): involved in, ISS; IEA; ISO

GO term: TMP catabolic process
The chemical reactions and pathways resulting in the breakdown of TMP, ribosylthymine monophosphate.
Identifier: GO:0046045
Synonyms: TMP breakdown; TMP catabolism; TMP degradation
Parent terms: is a pyrimidine ribonucleoside monophosphate catabolic process; is a pyrimidine ribonucleotide catabolic process; is a TMP metabolic process
